positive regulation of synaptic vesicle priming
Rattus norvegicus, Gene Ontology annotations

Any process that increases the frequency, rate or extent of synaptic vesicle priming. Synaptic vesicle priming is the formation of SNARE-containing complexes, bringing synaptic vesicle membrane and plasma membranes into close proximity and thereby facilitating membrane fusion.

Identifier: GO:0010808
Parent terms: is a regulation of synaptic vesicle priming; is a positive regulation of protein-containing complex assembly
Regulates: positively regulates synaptic vesicle priming
Aspect: biological process
Evidence codes: IGI genetic interaction; IMP mutant phenotype

Genes annotated directly (2):
- Rims1 (regulating synaptic membrane exocytosis 1): involved in, IGI with UniProtKB:Q99NE5, UniProtKB:Q9EQZ7, UniProtKB:Q9Z1N9 PMID:21262469
- Stxbp1 (syntaxin binding protein 1): involved in, IMP PMID:19255244
